GO term: proton motive force-driven mitochondrial ATP synthesis
Species: Macaca mulatta
Database: Gene Ontology annotations
Description: The chemical reactions and pathways resulting in the formation of ATP driven by transport of protons across a mitochondrial membrane to generate an electrochemical gradient (proton-motive force).
Identifier: GO:0042776
Parent terms: is a proton motive force-driven ATP synthesis; part of oxidative phosphorylation
Aspect: biological process
Evidence codes: IBA biological aspect of ancestor; IEA electronic annotation

Genes annotated directly (1):
- ATP5F1E (ATP synthase F1 subunit epsilon): involved in, IBA; IEA

Genes annotated directly: involved in, IBA (7):
ATP5F1B, A0A5F8AJS7, ATP5ME, A0A5F7ZTZ8, ATP5MG, F6ZYK2, F7GMK9

Genes annotated directly: involved in, IEA (8):
ATP5F1A, ATP5F1C, ATP5F1D, ATP5PF, ATP6, ATP8, MIMS2, STOML2
